cilium movement
Mus musculus, Gene Ontology annotations

The directed, self-propelled movement of a cilium.

Identifier: GO:0003341
Synonyms: microtubule-based flagellum movement
Parent terms: is a microtubule-based movement
Child terms with annotated genes: epithelial cilium movement involved in extracellular fluid movement (57); cilium movement involved in cell motility (249)
Aspect: biological process
Evidence codes: IBA biological aspect of ancestor; IC inferred by curator; IEA electronic annotation; IGI genetic interaction; IMP mutant phenotype; ISO sequence orthology; ISS sequence or structural similarity; NAS non-traceable author statement

Genes annotated directly (59):
- Rsph4a (radial spoke head 4 homolog A (Chlamydomonas)): involved in, NAS PMID:36417862; IBA; IEA; ISO
- Dnah5 (dynein, axonemal, heavy chain 5): acts upstream of or within, IMP PMID:11912187; ISO
- Odad3 (outer dynein arm docking complex subunit 3): involved in, IMP PMID:25192045; IEA; ISS; IBA; 1 more
- Spag6l (sperm associated antigen 6-like): involved in, IBA
- Dnah7c (dynein, axonemal, heavy chain 7C): acts upstream of or within, ISO
- Ttc29 (tetratricopeptide repeat domain 29): involved in, IMP PMID:31735292; IMP PMID:31735294; IBA; ISO
- Dnah2 (dynein, axonemal, heavy chain 2): involved in, IMP PMID:30060180
- Spef1 (sperm flagellar 1): involved in, IMP PMID:30535028
- Ccdc39 (coiled-coil domain containing 39): acts upstream of or within, ISO | involved in, IEA
- Dnaaf5 (dynein, axonemal assembly factor 5): involved in, ISS; IEA; ISO
- Kif3a (kinesin family member 3A): acts upstream of or within, IMP (part of actin cytoskeleton organization; occurs in ependymal cell; occurs in apical part of cell; occurs in basal body patch) PMID:29891944
- Ropn1l (ropporin 1-like): acts upstream of or within, IMP (occurs in tracheal epithelial cell; occurs in trachea epithelium) PMID:22021175 | involved in, NAS PMID:36417862
- Dnah7a (dynein, axonemal, heavy chain 7A): acts upstream of or within, ISO
- Iqub (IQ motif and ubiquitin domain containing): involved in, NAS PMID:36417862
- Nme5 (NME/NM23 family member 5): involved in, NAS PMID:36417862; IBA
- Odad2 (outer dynein arm docking complex subunit 2): acts upstream of or within, IMP (occurs in tracheal epithelial cell; occurs in trachea epithelium) PMID:23849778; ISO | involved in, IEA
- Dnah6 (dynein, axonemal, heavy chain 6): acts upstream of or within, IC PMID:9373155
- Dnai4 (dynein axonemal intermediate chain 4): involved in, IMP PMID:30060180; IBA
- Cfap43 (cilia and flagella associated protein 43): involved in, IEA
- Odad1 (outer dynein arm docking complex subunit 1): acts upstream of or within, ISO | involved in, ISS; IBA
- Odad4 (outer dynein arm complex subunit 4): involved in, ISS; IEA
- Dnah7b (dynein, axonemal, heavy chain 7B): acts upstream of or within, ISO
- Cfap206 (cilia and flagella associated protein 206): involved in, NAS PMID:36417862; ISS
- Rsph14 (radial spoke head homolog 14 (Chlamydomonas)): involved in, NAS PMID:36417862
- Dnaaf6rt (dynein axonemal assembly factor 6, retrotransposed): involved in, ISS; ISO
- Dnah10 (dynein, axonemal, heavy chain 10): acts upstream of or within, IC PMID:9373155
- Pierce1 (piercer of microtubule wall 1): involved in, IMP PMID:34715025
- Rsph3a (radial spoke 3A homolog (Chlamydomonas)): involved in, NAS PMID:36417862
- Cfap70 (cilia and flagella associated protein 70): involved in, IMP PMID:30158508; IBA
- Ccdc88c (coiled-coil domain containing 88C): acts upstream of or within, IMP PMID:33929515
- Cfap65 (cilia and flagella associated protein 65): involved in, IMP PMID:39853433
- Cfap221 (cilia and flagella associated protein 221): involved in, IEA
- Ift88 (intraflagellar transport 88): acts upstream of or within, IMP (part of actin cytoskeleton organization; occurs in ependymal cell; occurs in apical part of cell; occurs in basal body patch) PMID:29891944
- Dnaaf11 (dynein axonemal assembly factor 11): acts upstream of or within, IMP (part of actin cytoskeleton organization; occurs in ependymal cell; occurs in apical part of cell; occurs in basal body patch) PMID:29891944 | involved in, IEA; ISO
- Pierce2 (piercer of microtubule wall 2): involved in, IMP PMID:34715025
- Dnah9 (dynein, axonemal, heavy chain 9): involved in, IEA; ISO
- Camsap3 (calmodulin regulated spectrin-associated protein family, member 3): involved in, IMP PMID:32482850
- Dnaaf4 (dynein axonemal assembly factor 4): involved in, IMP PMID:23872636; IEA; ISO
- Dnai1 (dynein axonemal intermediate chain 1): acts upstream of or within, ISO | involved in, IBA; IEA
- Hydin (HYDIN, axonemal central pair apparatus protein): acts upstream of or within, IMP (occurs in ependymal cell; occurs in brain ependyma) PMID:18250199; IMP (occurs in ciliated epithelial cell; occurs in trachea epithelium) PMID:18250199; IMP (part of actin cytoskeleton organization; occurs in ependymal cell; occurs in apical part of cell; occurs in basal body patch) PMID:29891944 | involved in, IBA
- Dnah11 (dynein, axonemal, heavy chain 11): acts upstream of or within, IMP (occurs in node) PMID:10556073
- Ccdc63 (coiled-coil domain containing 63): involved in, IBA
- Dydc1 (DPY30 domain containing 1): involved in, NAS PMID:36417862
- Rsph6a (radial spoke head 6 homolog A (Chlamydomonas)): involved in, NAS PMID:36417862; IBA
- Dnaaf6 (dynein axonemal assembly factor 6): involved in, ISO
- Celsr2 (cadherin, EGF LAG seven-pass G-type receptor 2): acts upstream of or within, IMP (occurs in ependymal cell) PMID:20473291
- Zmynd10 (zinc finger, MYND domain containing 10): acts upstream of or within, IMP (occurs in ependymal cell) PMID:29916806
- Dnajb13 (DnaJ heat shock protein family (Hsp40) member B13): involved in, NAS PMID:36417862
- Dync1h1 (dynein cytoplasmic 1 heavy chain 1): acts upstream of or within, IC PMID:16496424
- Rsph1 (radial spoke head 1 homolog (Chlamydomonas)): involved in, NAS PMID:36417862
- Dynll2 (dynein light chain LC8-type 2): involved in, NAS PMID:36417862
- Ccdc40 (coiled-coil domain containing 40): acts upstream of or within, ISO | involved in, IMP PMID:21131974
- Dnai2 (dynein axonemal intermediate chain 2): acts upstream of or within, ISO | involved in, IBA
- Dnali1 (dynein, axonemal, light intermediate polypeptide 1): acts upstream of or within, IC PMID:16496424
- Dnaaf1 (dynein, axonemal assembly factor 1): involved in, IEA; ISO
- Rsph3b (radial spoke 3B homolog (Chlamydomonas)): involved in, NAS PMID:36417862
- Cyb5d1 (cytochrome b5 domain containing 1): involved in, NAS PMID:36417862; IBA
- Dnaaf19 (dynein axonemal assembly factor 19): involved in, IEA; ISO
- Rsph9 (radial spoke head 9 homolog (Chlamydomonas)): involved in, IGI with UniProtKB:Q5TYW6 PMID:19200523; NAS PMID:36417862; IEA; ISO

Genes annotated directly: involved in, ISS (6):
- Cfap73 (cilia and flagella associated protein 73)
- Clxn (calaxin)
- Cfap91 (cilia and flagella associated protein 91)
- Cfap61 (cilia and flagella associated protein 61)
- Cfap53 (cilia and flagella associated protein 53)
- Cfap100 (cilia and flagella associated protein 100)

Complexes and other annotated entities (2):
- Radial spoke complex, ciliiar variant: involved in, NAS PMID:36417862
- Radial spoke complex, flagellar variant: involved in, NAS PMID:36417862

Further genes annotated to more specific terms (229):
Catsper4, Iqcg, Slc22a14, Ash1l, Dusp3, Dnah17, Smcp, Tekt4, Ribc1, Tbc1d21, Cfap45, Catsperg2, Tubb4b, Katnip, Cfap20, Tssk6, Ccdc57, Saxo4, Efcab9, Prm3, Catsperq, Dzip1, Catsper1, Ulk4, Zmynd12,
Stk36, Kif27, Efhb, Nek10, Vps13a, Ldhc, Pla2g3, Cep70, Ccdc146, Ly6k, Drc7, Ints13, Pltp, Cfap119, Cfap47, Adcy10, Cacna1e, Ttc12, Nme7, Taf7l, Cabcoco1, Tektip1, Pfn4, Dpcd, Tex101,
Garin2, Catsper2, Inpp5b, Dnah3, Garin5b, Bbof1, Cfap107, Tektl1, Fsip2, Ccdc38, Ing2, Chrna7, Neurl1a, Qrich2, Cfap276, Nherf1, Met, Ift81, Cfap77, Garin3, Drc4, Dnhd1, Nme8, Spmip8, Mfsd6l,
Ube2b, Adcy3, Armc2, Spag16, Catspere2, Cfap57, Dnah12, Spag17, Dnah14, Ttc21a, Slc9c1, Garin5a, Ofd1, Cep131, Spem3, Enkur, Septin4, Stard7, Catsperd, Cimip2c, Meig1, Iqcn, Rfx3, Cfap161, Spmip10,
Tekt3, Cfap144, Tekt2, Atp1a4, Tmf1, Tuba1a, Ccdc188, Daw1, Misfa, Jhy, Nsun7, Cfap46, Slirp, Cfap157, Insl6, Tnp1, Prss55, Armc12, Catsperz, Txndc2, Celf3, Sord, Efcab6, Spmip5, Tle6,
Slco6c1, Dnaja1, Cfap69, Fam170a, Lrrc46, Pacrg, Rabl2, Cfap54, Cfap251, Dusp21, Dync2h1, Rhox5, Invs, Cfap95, Lztfl1, AU040320, Atp2b4, Efhc1, Cep128, Dnah1, Tnp2, Tpgs1, Ccdc181, Akap4, Ropn1,
Tekt1, Cimip2a, Spmip11, Slc9b1, Pdcl2, Akap3, Klc3, Cfap58, Adam3, Gapdhs, Lrrc23, Vangl1, Ddx4, Spag8, Spata33, Slc22a16, Dnah8, Cimip2b, Mns1, Cfap126, Spem1, Tssk4, H1f6, Ccnyl1, Ccdc183,
Pgk2, Bbs4, Catspere1, Cep78, Cfap68, Ribc2, Spef2, Pldi, Mycbpap, Dnaaf2, Cwh43, Ccdc159, Nphp4, Spmip9, Cfap44, Cimap1a, Ttll1, Gk2, Catsperb, Efhc2, Catsper3, Ttll3, Spaca9, Ak7, Bbs2,
Spmip6, Tmem232, Ttll8, Capstert, Cfap141, Drc1, Slc9b2, Apob, Cabs1, Poc1b, Septin12, Yif1b, Armc3, Eno4, Vdac3, Hoatz, Tekt5, Cfap90, Aqp4, Gmnc, Cfap52, Ttll5, Dnaaf3, Cfap210, Dnai3,
Catsperh, Drc5, Cfap97d1, Wt1
